# glucuronolactone reductase activity (GO:0047941)

Organism: Homo sapiens
Source: miEAA, GO Annotations indirect mature

microRNAs (14):
hsa-let-7b-5p, hsa-miR-34a-5p, hsa-miR-7108-5p, hsa-miR-4736, hsa-miR-6861-3p, hsa-miR-7150, hsa-miR-891a-3p, hsa-miR-4763-3p, hsa-miR-3688-5p, hsa-miR-1286, hsa-miR-4474-3p, hsa-miR-186-5p, hsa-miR-1468-5p, hsa-miR-1207-5p
